Organism: Rattus norvegicus
Source: miEAA, miRWalk GO mature

microRNAs (6):
rno-let-7a-5p rno-miR-18a-5p rno-miR-29a-3p rno-miR-29b-3p rno-miR-29c-3p rno-miR-214-3p

microRNA set: GO0042474 middle ear morphogenesis
